Disease: Otofaciocervical Syndrome 1
Species: Rattus norvegicus
Database: Rat Genome Database disease ontology annotations
Identifier: DOID:9002601
Synonyms: OFC; OFC1; Ofc Syndrome; OTFCS; otofaciocervical syndrome; otofaciocervical syndrome 1
Parent terms: is a branchiootorenal syndrome
Evidence codes: ISO sequence orthology

Genes annotated directly (2):
- Eya1 (EYA transcriptional coactivator and phosphatase 1): ISO from CTD; ISO from OMIM; ISO from ClinVar PMID:10464653
- Pax1 (paired box 1): ISO from CTD
